Set: TNR-IT1
Species: Homo sapiens
Database: Enrichr library lncHUB lncRNA Co-Expression
Set type: genes whose expression correlates most with the named gene across public RNA-seq samples
Resource: https://amp.pharm.mssm.edu/lnchub/

Genes (100):
- OR2T7 (olfactory receptor family 2 subfamily T member 7 (gene/pseudogene))
- OLIG1 (oligodendrocyte transcription factor 1)
- USP17L24 (ubiquitin specific peptidase 17 like family member 24)
- OR5A2 (olfactory receptor family 5 subfamily A member 2)
- OR13C8 (olfactory receptor family 13 subfamily C member 8)
- USP17L21 (ubiquitin specific peptidase 17 like family member 21)
- OR2AJ1 (olfactory receptor family 2 subfamily AJ member 1)
- ASIC4 (acid sensing ion channel subunit family member 4)
- TAS2R16 (taste 2 receptor member 16)
- OR5H14 (olfactory receptor family 5 subfamily H member 14)
- OR1A1 (olfactory receptor family 1 subfamily A member 1)
- CCT8L2 (chaperonin containing TCP1 subunit 8 like 2)
- USP17L26 (ubiquitin specific peptidase 17 like family member 26)
- ZDHHC22 (zDHHC palmitoyltransferase 22)
- OR1S2 (olfactory receptor family 1 subfamily S member 2)
- OR1S1 (olfactory receptor family 1 subfamily S member 1)
- USP17L19 (ubiquitin specific peptidase 17 like family member 19)
- USP17L15 (ubiquitin specific peptidase 17 like family member 15)
- FOXD4L4 (forkhead box D4 like 4)
- VGF (VGF nerve growth factor inducible)
- GOLGA6L2 (golgin A6 family like 2)
- GRIK2 (glutamate ionotropic receptor kainate type subunit 2)
- OR10C1 (olfactory receptor family 10 subfamily C member 1)
- OR4X1 (olfactory receptor family 4 subfamily X member 1)
- TNR (tenascin R)
- CDCP2 (CUB domain containing protein 2)
- DSCAM (DS cell adhesion molecule)
- USP17L12 (ubiquitin specific peptidase 17 like family member 12)
- MEGF11 (multiple EGF like domains 11)
- NOS1 (nitric oxide synthase 1)
- CCDC116 (coiled-coil domain containing 116)
- PHYHIPL (phytanoyl-CoA 2-hydroxylase interacting protein like)
- SOD3 (superoxide dismutase 3)
- OR2T27 (olfactory receptor family 2 subfamily T member 27)
- USP17L17 (ubiquitin specific peptidase 17 like family member 17)
- GALNT13 (polypeptide N-acetylgalactosaminyltransferase 13)
- SOX8 (SRY-box transcription factor 8)
- OR4D9 (olfactory receptor family 4 subfamily D member 9)
- OR10K1 (olfactory receptor family 10 subfamily K member 1)
- OR5C1 (olfactory receptor family 5 subfamily C member 1)
- OR6S1 (olfactory receptor family 6 subfamily S member 1)
- MRGPRG (MAS related GPR family member G)
- OR1K1 (olfactory receptor family 1 subfamily K member 1)
- LITAFD (LITAF domain containing)
- OR6Y1 (olfactory receptor family 6 subfamily Y member 1)
- USP17L20 (ubiquitin specific peptidase 17 like family member 20)
- TMEM252 (transmembrane protein 252)
- KRTAP10-9 (keratin associated protein 10-9)
- CIMAP1A (ciliary microtubule associated protein 1A)
- GPR45 (G protein-coupled receptor 45)
- USP17L28 (ubiquitin specific peptidase 17 like family member 28)
- PURG (purine rich element binding protein G)
- ELOA3DP (elongin A3 family member D, pseudogene)
- OR5W2 (olfactory receptor family 5 subfamily W member 2)
- NALF1 (NALCN channel auxiliary factor 1)
- USP17L29 (ubiquitin specific peptidase 17 like family member 29)
- OR8U3 (olfactory receptor family 8 subfamily U member 3)
- USP17L11 (ubiquitin specific peptidase 17 like family member 11)
- USP17L10 (ubiquitin specific peptidase 17 like family member 10)
- IFNA4 (interferon alpha 4)
- DSCAML1 (DS cell adhesion molecule like 1)
- RIPPLY1 (ripply transcriptional repressor 1)
- USP17L25 (ubiquitin specific peptidase 17 like family member 25)
- OR8B12 (olfactory receptor family 8 subfamily B member 12)
- GRIA4 (glutamate ionotropic receptor AMPA type subunit 4)
- SHD (Src homology 2 domain containing transforming protein D)
- RHBDL3 (rhomboid like 3)
- USP17L27 (ubiquitin specific peptidase 17 like family member 27)
- USP17L18 (ubiquitin specific peptidase 17 like family member 18)
- TNRC6C (trinucleotide repeat containing adaptor 6C)
- BECN2 (beclin 2)
- OR2F2 (olfactory receptor family 2 subfamily F member 2)
- OR5AR1 (olfactory receptor family 5 subfamily AR member 1)
- IQCF2 (IQ motif containing F2)
- RXFP4 (relaxin family peptide/INSL5 receptor 4)
- USP17L22 (ubiquitin specific peptidase 17 like family member 22)
- USP17L30 (ubiquitin specific peptidase 17 like family member 30)
- SPATA31D4 (SPATA31 subfamily D member 4)
- DEFB113 (defensin beta 113)
- OR10AG1 (olfactory receptor family 10 subfamily AG member 1)
- OR52M1 (olfactory receptor family 52 subfamily M member 1)
- OR6K6 (olfactory receptor family 6 subfamily K member 6)
- DEFB136 (defensin beta 136)
- OLIG2 (oligodendrocyte transcription factor 2)
- OR10G3 (olfactory receptor family 10 subfamily G member 3)
- OR6F1 (olfactory receptor family 6 subfamily F member 1)
- USP17L23 (ubiquitin specific peptidase 17 like family member 23)
- OR2B11 (olfactory receptor family 2 subfamily B member 11)
- ASIC1 (acid sensing ion channel subunit 1)
- OR14J1 (olfactory receptor family 14 subfamily J member 1)
- USP17L13 (ubiquitin specific peptidase 17 like family member 13)
- APC2 (APC regulator of Wnt signaling pathway 2)
- OR2Z1 (olfactory receptor family 2 subfamily Z member 1)
- TBC1D26 (TBC1 domain family member 26)
- OR10K2 (olfactory receptor family 10 subfamily K member 2)
- OR2T34 (olfactory receptor family 2 subfamily T member 34)
- OR4C5 (olfactory receptor family 4 subfamily C member 5)
- DRC11L (dynein regulatory complex subunit 11 like)
- OR51M1 (olfactory receptor family 51 subfamily M member 1)
- USP17L5 (ubiquitin specific peptidase 17 like family member 5)
